Gene list: angiotensin-activated signaling pathway
Species: Homo sapiens
Database: Harmonizome dataset GO Biological Process Annotations 2015
Description: The series of molecular signals generated as a consequence of angiotensin II binding to an angiotensin receptor on the surface of the cell, and proceeding with the activated receptor transmitting the signal to a heterotrimeric G-protein complex to initiate a change in cell activity. Ends with regulation of a downstream cellular process, e.g. transcription. (Gene Ontology, GO_0038166)
Link: http://amigo.geneontology.org/amigo/term/GO:0038166
Set type: biological process

Genes (8):
AGTR1 AGTR2 AGTRAP CA2 CAV1 MAS1 RXFP4 SRC
